# Vesicle associated membrane proteins (VAMP)

Organism: Homo sapiens
Source: HGNC gene groups

Vesicle associated membrane proteins (VAMP) are a family of SNARE proteins with similar structure, and are mostly involved in vesicle fusion.

Members (8):
- VAMP7 (vesicle associated membrane protein 7)
- VAMP5 (vesicle associated membrane protein 5)
- VAMP9P (vesicle associated membrane protein 9, pseudogene)
- VAMP8 (vesicle associated membrane protein 8)
- VAMP1 (vesicle associated membrane protein 1)
- VAMP4 (vesicle associated membrane protein 4)
- VAMP3 (vesicle associated membrane protein 3)
- VAMP2 (vesicle associated membrane protein 2)

Identifier: HGNC group 12
Parent terms: subgroup of SNAREs
